peptidyl-arginine methylation (GO:0018216)
Mus musculus, miEAA, GO Annotations indirect mature

microRNAs (9):
mmu-let-7b-5p mmu-miR-15a-5p mmu-miR-1b-5p mmu-miR-218-5p mmu-miR-30e-5p mmu-miR-329-3p mmu-miR-362-3p mmu-miR-425-5p mmu-miR-760-5p
